# 3'(2'),5'-bisphosphate nucleotidase activity

Organism: Aspergillus nidulans FGSC A4
Source: Gene Ontology annotations
Aspect: molecular function
Evidence codes: IBA biological aspect of ancestor; IEA electronic annotation; ISS sequence or structural similarity

Catalysis of the reaction: adenosine 3',5'-bisphosphate + H2O = adenosine 5'-phosphate + phosphate.

Genes annotated directly (2):
- AN1769: enables, IBA; IEA; ISS
- ANIA_07034 (inositol monophosphatase family protein): enables, IBA; IEA

Identifier: GO:0008441
Synonyms: 3'(2'),5' bisphosphate nucleotidase activity
Parent terms: is a nucleotidase activity
